Set: ISM1-AS1
Species: Homo sapiens
Database: Enrichr library lncHUB lncRNA Co-Expression
Set type: genes whose expression correlates most with the named gene across public RNA-seq samples
Resource: https://amp.pharm.mssm.edu/lnchub/

Genes (100):
USP17L17, WDR27, SLC60A2, NBPF12, TAS2R13, ZFHX4, MAK, USP17L25, WDR73, SHPRH, MGA, CCDC14, USP17L12, DIP2C-AS1, ZNF33A, CPLANE1, USP17L30, USP17L29, ZBED6, H2BC18, RGPD8, ZNF286A, TAS2R50, USP17L18, ZNF717,
H4C5, ZNF852, BIRC6, RGPD5, ZNF814, INO80D, TEX47, SLFNL1, ELOA3P, ANKRD36, SPDYE2, TSHZ2, ANKRD61, TAS2R3, ELOA3BP, ZNF124, EBLN2, NBPF19, USP17L28, USP17L22, MTX3, ALMS1, AGO3, TAS2R19, RPAP2,
USP17L15, FAM227A, USP17L10, ANKRD36B, NKTR, USP17L11, ZNF587B, H2BC14, USP17L7, SPATA31G1, ZNF451, ZNF26, TAS2R4, ZNF782, TAS2R30, H2BC7, ZNF141, DNAH14, ZNF571, USP17L21, OR2AE1, USP17L13, VPS13B, USP17L20, USP17L27,
ZNF793, TAS2R31, RGPD6, USP17L24, CCDC144NL, SPDYE5, USP17L19, TAS2R20, CDR1, UBN2, ZNF417, ZNF841, ZNF236, RC3H1, RBM15, ZNF460, SUMO4, ADAM20, OR8B4, ELOA3DP, ATAD2B, USP17L26, OR8B8, ELOA2, GJA9
